Danon disease
Homo sapiens, Enrichr library Rare Diseases AutoRIF ARCHS4 Predictions

Set type: genes associated with a disease
Resource: https://amp.pharm.mssm.edu/geneshot/

Genes (200):
FNIP2, SLCO2B1, LAP3, FLVCR2, MMP9, SPSB1, FTL, AMPD3, SLC7A7, ARHGEF11, GNS, MAPKAPK2, PLAUR, HPR, TOM1, PIK3R5, TMEM127, CTSZ, ARAP1, SIGLEC9, TNFSF13, FPR3, PLA2G7, CYP27A1, BCL3,
SLC43A2, ACP2, MMP19, SIGLEC1, HIPK3, ZC3H12A, SUSD6, STAB1, NPC2, CYBB, LGALS9, MAN2B1, LDHD, ITIH4, NR1H3, EPHX1, ICAM1, IL10RA, EMILIN2, RAB20, CYP2C9, SLC2A2, TCIRG1, TNFRSF14, ACADVL,
CAPG, FCGRT, FOLR2, SDS, TMBIM1, GRN, HEXB, OSGIN1, TMEM176A, TREM2, DHX58, MSC, MAT1A, AOX1, CD14, C3, KLF9, SLC15A3, TNIP1, PDE4DIP, LACTB, SQOR, FCER1G, OSCAR, CCRL2,
CTSD, CXCL16, LGMN, SCPEP1, COQ8A, HCK, SIRPA, CTSS, C1QA, CRYL1, FUCA1, CD302, NINJ1, CFB, STBD1, SEC16B, ACSM5, LHFPL2, SERPINA1, RNASE1, ITIH1, EHD1, KCNQ1, TYMP, IFI30,
APOC4-APOC2, MS4A7, TRIP10, GM2A, RASSF4, MAFB, APOC1, C3AR1, CCR1, SELENOP, NUCB1, ARHGEF10L, GSN, MGAT1, TPCN1, NPL, H6PD, APOE, PLG, CSF1R, CTSL, CTSA, RXRA, LILRB5, TMT1A,
CREG1, CD163, ADGRE2, TMEM176B, TGOLN2, SLC22A1, C8A, ADA2, LILRB2, C1QC, LAMP1, TICAM1, KMO, ASAH1, TNS3, GPR84, CTSH, RAB7B, IL13RA1, STX11, RNF19B, XXBAC-BPG116M5.17, VSIG4, IL6R, ABCD1,
MYO9B, ARHGAP31, C2, CCR5, LILRB4, GRAMD4, TNFRSF1B, PRKCD, PSAP, SLC49A3, PIK3AP1, CD84, OPTN, OGDH, PILRA, CMKLR1, TPP1, ACSL1, TYROBP, CTSB, UNC93B1, MOB3C, MS4A4A, NCF2, WI2-1896O14.1,
C6, C8B, CD4, TNFAIP2, TEP1, IRF5, SPHK1, PFKFB3, TLR2, EHBP1L1, ADAP2, ALDH2, IL1RN, FOSL2, PLEKHO2, ACP5, HNMT, C5AR1, RP5-966M1.6, TBXAS1, SOCS3, CD68, IFNGR2, CEBPB, TLR4
